# Mirage Syndrome

Organism: Homo sapiens
Source: Harmonizome dataset DisGeNET Gene-Phenotype Associations
Set type: phenotype
Association: gene-phenotype associations curated from genetic association studies
Measurement: genetic association by data aggregation from genome-wide association and other genetic association studies

Genes (8):
- SAMD9L (sterile alpha motif domain containing 9 like)
- SAMD9 (sterile alpha motif domain containing 9)
- CDKN1C (cyclin dependent kinase inhibitor 1C)
- CYP11A1 (cytochrome P450 family 11 subfamily A member 1)
- NR5A1 (nuclear receptor subfamily 5 group A member 1)
- NR0B1 (nuclear receptor subfamily 0 group B member 1)
- STAR (steroidogenic acute regulatory protein)
- SGPL1 (sphingosine-1-phosphate lyase 1)

Link: https://www.disgenet.org/browser/0/1/0/C4284088
